# FOXQ1 (forkhead box Q1)

Organism: Homo sapiens
Source: ChEA3 tissue library, retina
Content: genes co-expressed with the factor in samples of this tissue

Co-expressed genes (300):
DIO2, SMAD6, C10orf62, OXTR, PSG4, CYTH3, TMEM217, HSPG2, RP11-26H16.4, C19orf67, PSG10P, DRAM1, SLIT3, FGF2, ADAMTS5, C22orf23, OR5H15, LIMCH1, GNPTAB, RPS6P8, PHLDB2, SNX33, RP11-463C8.4, MAL2, MATN2,
CTF2P, WWC2, VGLL3, GASK1B, CTSH, C6orf132, AC092580.1, ATP13A3, CEACAMP11, INSYN2B, DOCK5, AMTN, MICALL1, GALNT12, ITGA1, SLITRK4, RIC1, PRSS12, MOSPD1, AC139103.1, CRIM1, PROS1, RPS12P18, JPH2, FSTL3,
ZBTB32, GDF5, CEACAMP4, KRT80, IER5L, AC026954.6, ANKRD13A, RNF144B, SCX, KRT7, EXT1, HSPB2-C11orf52, CEACAMP7, IL18, INPP4B, CEACAMP8, RP11-467J12.3, MELTF, GATA5, ZMAT3, ARID5B, IL12A, RFLNB, GPRC5A, LRATD2,
RP11-146E13.5, VSIG8, AC003958.1, KRT41P, CYP24A1, NAV2, LATS2, GLIS3, FILIP1L, RP11-170N16.2, CEACAMP9, SLC47A1P1, SYTL5, VSIR, VN1R84P, FOSL2, UNC93B3, BMP1, FZD1, DDX43, CLSTN2, EYA4, TIMP2, TGFB2, KIF13A,
ANTXR1, LRP1, CYSRT1, LGALS2, NPBWR1, RARRES2, FRG1JP, PLCD3, ARSI, ANXA3, KLF5, BBC3, HRK, B3GNTL1P1, CLDN24, RBM24, DACT1, CAPN5, TGFBI, FBXO46, COL11A1, RBMS3, WNT2B, SPECC1, CTD-2104P17.1,
HCFC1R1, RPL5P13, CEP295NL, PAM, PGM5, UBE2H, SYNPO, SH3RF2, PABPC1, CEACAMP6, ARAP2, ARHGAP17, PTGIS, CD99, DOCK2, PPP1R13L, CXADR, UACA, LONRF2P1, PDGFC, SSH1, NIPAL4, HEATR5A, HCG9P5, MORF4L2P1,
LTBP2, AC013286.1, PHLDB1, RP11-640B6.1, PSG7, KRT37, F2RL2, ERGIC1, IDUA, RPEP6, RND3, KANK2, EVC, FER1L4, CATSPER1, RP4-744I24.4, FBN2, BOK, TRIM5, KRT32, RP11-114H24.4, PYCARD, KRASP1, GPC1, ACKR3,
MEMO1P4, FOLR3, DUSP23, RP11-190A12.7, NEK2P2, GLRB, DOCK6, PITPNM3, VGLL2, GNG12, KRT43P, COL12A1, HS3ST3A1, RP11-345I18.1, AHDC1, CDK6, STK38L, LOX, SAP30, PHACTR2, BMPER, NABP1, PROCR, MMP11, KLHL31,
LINC02572, TES, SACK1H, GATA6, NEK6, BDNF, PADI1, CRTAP, HSPB2, GPC4, TEAD1, PXDC1, OOEP, F2R, AC093616.4, IRS2, SMAD7, AC234582.1, CNN3, PAWR, PRR25, NPTXR, TMEM252, OR2A14, STXBP6,
FAT1, RP11-927P21.6, AC002486.2, TRAM1, CAP2, LAMB2, PLCB4, CDV3, PDXK, RP11-804F13.2, RP11-8P13.1, PPP1R3G, PALLD, LAYN, AK4P1, TP53TG3D, YWHAQP9, PPIC, RPL12P20, CALD1, LARP4B, PPP1R9B, MYOCD, PGM5P4, RP11-211G3.2,
OGFRL1, JPH1, CCDC120, RP5-878I13.2, PTGFRN, PRRG1, ASCC3, SPESP1, DAPK3, ATL3, KRT31, CDR2L, ATP2B4, MSANTD3, IFITM4P, KIF7, UHMK1, EVC2, PPME1, NR2F2, PHLDA3, RP11-611O2.3, RAB23, RNF217, OR2A5,
MYO1E, RP11-240G22.1, ERAP2, RPS6KA3, KB-226F1.4, RPS3AP2, RPS26, FLRT2, RECK, DCBLD2, MYC, TMPRSS9, MYLK, TUFT1, CDKN2B, RP11-494K3.2, DAW1, C1orf198, SPDL1, CLDN9, SLC41A2, PPAN-P2RY11, ZNF106, LHFPL2, AC018696.1
